Cell type: Microglial cell, Brain
Species: Homo sapiens
Database: CellMarker 2.0
Papers: Loss of function of the mitochondrial peptidase PITRM1 induces proteotoxic stress and Alzheimer's disease-like pathology in human cerebral organoids. Molecular psychiatry 2020 (PMID 32632204)
Tissue: Brain
Condition: normal

Marker genes (2):
- OLFML3 (olfactomedin like 3): experiment (PMID 32632204)
- TMEM119 (transmembrane protein 119): experiment (PMID 32632204)
